histone H3K4 demethylase activity
Caenorhabditis elegans, Gene Ontology annotations

Catalysis of the removal of a methyl group from a modified lysine residue at position 4 of the histone H3 protein.

Identifier: GO:0032453
Synonyms: histone demethylase activity (H3-K4 specific); histone demethylase activity (H3K4-specific); histone H3-K4 demethylase activity; histone H3-methyl-lysine-4 demethylase activity
Parent terms: is a histone H3 demethylase activity
Child terms with annotated genes: histone H3K4me/H3K4me2/H3K4me3 demethylase activity (2); FAD-dependent H3K4me/H3K4me3 demethylase activity (3)
Aspect: molecular function
Evidence codes: IBA biological aspect of ancestor; IEA electronic annotation

Genes annotated directly (2):
- jmjc-1 (Bifunctional lysine-specific demethylase and histidyl-hydroxylase NO66): enables, IBA
- rbr-2 (Lysine-specific demethylase rbr-2): enables, IEA

Further genes annotated to more specific terms (3):
amx-1 lsd-1 spr-5
